Transcription factor: KLF15 (KLF transcription factor 15)
Species: Homo sapiens
Database: ChEA3 tissue library, colon
Content: genes co-expressed with the factor in samples of this tissue

Co-expressed genes (300):
CDC5L, RP11-701H24.9, BLTP3A, UBAP2, SIAE, SCAND3, CTC1, RBMX, HES7, CSKMT, ZNF75A, RPL23A, TMC5, RPL21, TRO, NOP58, RABGGTB, GNL3, NOP56, C19orf48P, EIF4A2, NPM1P14, CTA-415G2.2, CYCSP30, KRTAP20-4,
RP1-37N7.7, RP11-275O4.4, RP11-397K18.1, RP11-510D21.2, RP11-528M18.3, RP5-824H1.1, RPS29P13, RP11-5K16.3, AB019438.66, AC004866.1, AC005042.1, AC005176.1, AC005176.3, AC006133.3, AC006499.9, AC007274.5, AC007322.5, AC008622.1, AC008641.1, AC009121.1, AC010154.2, AC010518.3, AC011380.1, AC012363.1, AC015818.6,
AC016734.1, AC018902.1, AC022210.1, AC023274.4, AC026449.1, AC055866.1, AC063956.1, AC063956.2, AC069157.1, AC069499.1, AC073130.2, AC097463.2, AC098784.1, AC104581.1, AC105009.1, AC137675.1, AF196972.10, AL049872.1, AL135842.1, AL138751.1, AL158839.1, AL162426.1, AL356135.1, AP000350.8, AP001888.1,
BTG4P1, CDY12P, CDY13P, CDY15P, CDY8P, CH17-184J24.2, CH17-184J24.3, CH17-184J24.4, CH17-184J24.5, CH17-220P3.1, CH17-220P3.2, CH17-220P3.3, CH17-223I5.7, CR759815.1, CR847794.1, CT476828.1, CT476828.10, CT476828.12, CT476828.13, CT476828.14, CT476828.15, CT476828.16, CT476828.17, CT476828.18, CT476828.19,
CT476828.2, CT476828.23, CT476828.24, CT476828.25, CT476828.3, CT476828.4, CT476828.6, CT476828.7, CT476828.8, CT476828.9, CTA-125H2.3, CTD-2057D4.2, CTD-2151L9.2, CTD-2194M22.1, CTD-2526L21.2, CTD-3093M3.1, CYP3A137P, CYP3A54P, DEFB105B, DEFB113, DNAJC19P2, FAM90A22, GNG5P1, GPM6BP1, GPM6BP2,
GPM6BP3, GU182338.2, GU182339.6, GU182343.5, GU182351.11, GU182354.3, GU182358.3, HLA-DQB3, HLA-N, HPRT1P3, HSFY7P, HSFY8P, IGHD1-1, IGHD1-14, IGHD1-20, IGHD1-26, IGHD1-7, IGHD1OR15-1A, IGHD1OR15-1B, IGHD2-21, IGHD2OR15-2A, IGHD2OR15-2B, IGHD3OR15-3A, IGHD3OR15-3B, IGHD4-11,
IGHD4-17, IGHD4-23, IGHD4-4, IGHD4OR15-4A, IGHD4OR15-4B, IGHD5-12, IGHD5-18, IGHD5-24, IGHD5-5, IGHD5OR15-5A, IGHD5OR15-5B, IGHD6-13, IGHD6-19, IGHD6-25, IGHD6-6, IGHD7-27, IGHV1OR16-2, IGHVII-1-1, IGHVII-15-1, IGHVII-46-1, IGHVII-49-1, IGHVII-62-1, IGHVII-67-1, IGHVIII-22-2, IGHVIII-25-1,
IGHVIII-26-1, IGHVIII-5-2, IGHVIII-67-2, IGHVIII-67-3, IGKV3-34, IGKV3D-34, IGLV3-31, KRT18P53, KRTAP19-10P, KRTAP19-11P, KRTAP19-9P, KRTAP9-10P, MTCO1P44, MTCO3P46, MTND1P1, MTND2P3, MTND4LP25, NMTRS-TGA3-1, OR4X7P, OR8I4P, PNPLA4P1, PRAMEF28P, PRELID3BP2, RBBP4P6, REXO1L10P,
REXO1L11P, RP1-197O17.3, RP1-66C13.1, RP1-66C13.2, RP11-1118M6.2, RP11-1236K1.11, RP11-139F9.1, RP11-144A16.4, RP11-145M9.2, RP11-147B8.3, RP11-157B13.1, RP11-157B13.10, RP11-157B13.14, RP11-22K10.1, RP11-23E10.5, RP11-248E9.4, RP11-27G13.5, RP11-295P22.3, RP11-296L20.1, RP11-309H21.4, RP11-31A23.1, RP11-324E6.8, RP11-32B5.4, RP11-331O9.2, RP11-344N17.2,
RP11-366N18.5, RP11-373F14.2, RP11-390C19.1, RP11-395E19.5, RP11-408E5.8, RP11-432M8.4, RP11-443C10.3, RP11-450H5.4, RP11-467N20.11, RP11-467N20.6, RP11-467N20.7, RP11-467N20.8, RP11-483E23.10, RP11-483E23.12, RP11-483E23.5, RP11-483E23.7, RP11-490P13.2, RP11-492L8.1, RP11-536P16.11, RP11-550A9.1, RP11-564H18.1, RP11-566H16.1, RP11-586K12.7, RP11-609L23.3, RP11-651H2.1,
RP11-657G5.2, RP11-733D4.2, RP11-809F4.4, RP11-932O9.3, RP4-608O15.4, RP5-1014O16.9, RP5-1021I20.7, RP5-1174J21.1, RP5-905H7.6, RP6-166C19.12, RP6-166C19.13, RP6-166C19.15, RP6-166C19.16, RP6-166C19.17, RP6-166C19.18, RP6-166C19.19, RP6-166C19.20, RP6-166C19.21, RP6-166C19.23, RPL12P50, RPL35AP18, SNRPGP7, SPDYE13, ELOCP35, ELOCP4,
TEX28P1, TEX28P2, TRAPPC2P8, TRAPPC2P9, TRBD1, TRBV8-1, TRDD1, TRDD2, TRDD3, TRIM60P10Y, TRIM60P9Y, TSPY15P, TSPY16P, TSPY18P, TSPY19P, TSPY21P, TSPY7P, TUBB1P2, TUBBP11, USP9YP11, USP9YP16, USP9YP17, USP9YP23, USP9YP24, USP9YP27
